GO term: positive regulation of anterior head development
Species: Danio rerio
Database: Gene Ontology annotations
Description: Any process that activates or increases the frequency, rate or extent of anterior head development.
Identifier: GO:2000744
Parent terms: is a positive regulation of developmental process; is a regulation of anterior head development
Regulates: positively regulates anterior head development
Aspect: biological process
Evidence codes: ISS sequence or structural similarity

Genes annotated directly (1):
- lhx1a (LIM homeobox 1a): involved in, ISS
